# GATOR1 complex

Organism: Sus scrofa
Source: Gene Ontology annotations
Aspect: cellular component
Evidence codes: IBA biological aspect of ancestor; IEA electronic annotation

A GTPase-activating protein (GAP) complex that regulates TORC1 signaling by interacting with the Rag GTPase. In human, the GATOR1 complex consists of DEPDC5, NPRL2, and NPRL3. In S. cerevisiae, this complex is referred to as SEACIT and contains the Iml1p, Npr2p, and Npr3p proteins.

Genes annotated directly (5):
- SZT2 (SZT2 subunit of KICSTOR complex): colocalizes with, IEA
- NPRL3 (NPR3 like, GATOR1 complex subunit): part of, IBA; IEA
- RRAGA (Ras related GTP binding A): colocalizes with, IEA
- DEPDC5 (DEP domain containing 5, GATOR1 subcomplex subunit): part of, IBA; IEA
- NPRL2 (NPR2 like, GATOR1 complex subunit): part of, IBA; IEA

Identifier: GO:1990130
Synonyms: IML1 complex; SEACIT complex
Parent terms: is a protein-containing complex; part of Seh1-associated complex
